axon midline crossing variant WBPhenotype:0001761
Caenorhabditis elegans, WormEnrichr library RNAi Phenotypes WormBase 2018

Set type: genes associated with a phenotype

Genes (82):
acd-1, asd-2, B0041.5, B0041.8, C17F3.1, C48E7.7, capg-1, cdh-4, ced-1, ceh-13, ceh-99, ckr-1, cpn-1, cup-2, D2007.2, delm-2, dex-1, dhs-9, dig-1, dsbn-1, eak-6, epg-8, F26B1.8, F26E4.5, F34H10.1,
F47B3.1, F47B3.6, F47G4.14, fbxb-93, grl-22, ham-3, hmg-3, hmg-4, K08C9.7, klu-2, lbp-5, lem-3, let-355, let-526, lin-59, lpd-3, mdt-18, mdt-21, nas-5, pde-6, pqn-20, pry-1, rnp-6, rpl-17, set-25,
sftb-2, slc-25A42, smd-1, strd-1, sur-2, syx-16, T04C9.2, T08B2.12, T15D6.9, T24D1.3, T28A8.3, trpp-8, unc-101, unc-13, unc-40, unc-71, unc-73, unc-95, vem-1, W03A5.1, W03D8.8, wwp-1, Y105E8B.9, Y106G6A.4, Y106G6H.8,
Y18D10A.21, Y34D9A.3, Y37H9A.1, Y55D5A.1, Y56A3A.2, ZC581.9, zfr-1
